Organism: Bos taurus
Source: Gene Ontology annotations
Aspect: biological process
Evidence codes: IEA electronic annotation

Genes annotated directly (3):
- ELANE (elastase, neutrophil expressed): involved in, IEA
- F2RL1 (F2R like trypsin receptor 1): involved in, IEA
- SIGIRR (single Ig and TIR domain containing): involved in, IEA

Further genes annotated to more specific terms (8):
- APOD (apolipoprotein D)
- KLF4 (KLF transcription factor 4)
- C1QTNF3 (C1q and TNF related 3)
- MUL1 (mitochondrial E3 ubiquitin protein ligase 1)
- NR1H4 (nuclear receptor subfamily 1 group H member 4)
- SOCS5 (suppressor of cytokine signaling 5)
- ARG2 (arginase 2)
- S100B (S100 calcium binding protein B)

GO term: negative regulation of chemokine production
Any process that stops, prevents, or reduces the frequency, rate, or extent of chemokine production.
Identifier: GO:0032682
Synonyms: down regulation of chemokine production; down-regulation of chemokine production; downregulation of chemokine production
Parent terms: is a negative regulation of cytokine production; is a regulation of chemokine production
Regulates: negatively regulates chemokine production
Child terms with annotated genes: negative regulation of monocyte chemotactic protein-1 production (5); negative regulation of macrophage inflammatory protein 1 alpha production (1); negative regulation of chemokine (C-C motif) ligand 4 production (1); negative regulation of chemokine (C-C motif) ligand 5 production (2); negative regulation of chemokine (C-X-C motif) ligand 2 production (1)
